Organism: Caenorhabditis elegans
Source: WormEnrichr library GO Biological Process GeneRIF
Set type: genes linked to the term through PubMed papers that mention both

Genes (56):
apr-1 bar-1 cdc-42 ced-10 cgef-1 chin-1 dsh-2 egl-19 fli-1 frk-1 gar-3 goa-1 gpa-16 gpr-1 gpr-2 ham-1 kin-18 let-99 lgl-1 lin-17 lin-18 lin-5 madd-2 mbk-2 mes-1
mex-3 mex-5 mex-6 mig-10 mig-5 mom-5 par-1 par-2 par-3 par-4 par-5 pig-1 plk-1 plk-2 pop-1 pry-1 rab-5 ric-8 slo-1 slo-2 src-1 sys-1 tcc-1 toe-2 unc-2
unc-33 unc-40 unc-44 unc-6 wrm-1 zhp-3

Gene set: asymmetric protein localization (GO:0008105)
